# arginine N-methyltransferase activity

Organism: Mus musculus
Source: Gene Ontology annotations
Aspect: molecular function
Evidence codes: ISO sequence orthology

Enables the transfer of a methyl group from S-adenosyl-L-methionine to an amino group of an arginine residue.

Genes annotated directly (1):
- Prmt1 (protein arginine N-methyltransferase 1): enables, ISO

Further genes annotated to more specific terms (11):
- Prmt7 (protein arginine N-methyltransferase 7)
- Ndufaf7 (NADH:ubiquinone oxidoreductase complex assembly factor 7)
- Prmt3 (protein arginine N-methyltransferase 3)
- Fbxo11 (F-box protein 11)
- Prmt6 (protein arginine N-methyltransferase 6)
- Prmt5 (protein arginine N-methyltransferase 5)
- Carm1 (coactivator-associated arginine methyltransferase 1)
- Prmt9 (protein arginine methyltransferase 9)
- Prmt8 (protein arginine N-methyltransferase 8)
- Prmt2 (protein arginine N-methyltransferase 2)
- Mettl23 (methyltransferase like 23)

Identifier: GO:0016273
Parent terms: is a N-methyltransferase activity; is a S-adenosylmethionine-dependent methyltransferase activity
Child terms with annotated genes: protein-arginine N-methyltransferase activity (12)
